Organism: Homo sapiens
Source: Harmonizome dataset HPO Gene-Disease Associations
Set type: phenotype
Association: gene-phenotype associations by mapping disease genes to disease phenotypes
Measurement: association by data aggregation

Genes (56):
ERCC4, MLH3, F5, RBPJ, PMS2, TSC1, ARHGAP31, FAT4, SLC17A5, VPS13A, CEP57, PRKCSH, BUB3, DNASE1L3, NOTCH1, DOCK6, NEU1, HFE, SEC63, RHBDF2, GUSB, MEFV, FAM111A, DGUOK, FSHR,
LRRFIP2, GBA1, MLH1, SCARB2, DIS3L2, JAK2, MSH2, NPC1, LIPA, MRPS22, TSC2, EOGT, LBR, CD27, CCBE1, NPC2, FAH, EPCAM, BMPR1A, AGGF1, TGFBR2, HSD17B4, MSH6, BUB1, PMS1,
GBE1, KRAS, PIK3CA, EWSR1, BUB1B, WT1

Gene set: ascites
Accumulation of serous fluid in the spaces between tissues and organs in the cavity of the abdomen. (BRENDA Tissue and Enzyme Source Ontology, BTO_0000091)
Link: http://compbio.charite.de/hpoweb/showterm?id=HP:0001541
